Organism: Homo sapiens
Source: ChEA3 tissue library, colon
Content: genes co-expressed with the factor in samples of this tissue

Co-expressed genes (300):
SCRT2, SOX3, CACNG7, PHF21B, CELF3, DCX, FNDC5, NKAIN1, SEMA5B, GDF3, FAM181A, SLC32A1, TRAPPC13P1, RP11-216N14.5, FGFBP3, PLPPR3, NHLH1, TUBA1A, HES5, GPC2, TUBB2B, MEGF10, DPYSL4, GDAP1L1, IGLON5,
UNCX, RHBDL3, BTBD17, CRMP1, STMN4, ELAVL3, DPYSL5, TTYH1, NSG2, PAX7, NEUROD4, ADGRA1, SPSB4, VANGL2, CAMKV, IRX1, PAX3, IGFBPL1, MAP6, RCOR2, TMSB15A, GNG3, LRRC4B, IGDCC3, CNTN2,
NKAIN4, CELSR2, NCAN, TAGLN3, ROBO3, P2RX3, MAGEL2, GPR50, SLC6A5, CRB2, TMEM196, GSX2, LBX1, PDZD4, CRABP1, DCC, FABP7, TMEM151B, CCDC184, SEPTIN3, ZIC4, CNTFR, STMN2, PTPRZ1, PAX6,
CHRNA4, NEUROG1, LAMP5, SLIT1, WNT7A, PTF1A, ACTL6B, INA, ZIC3, APLP1, ST8SIA2, MSI1, BSN, SLC17A6, KIF5C, PCBP4, SYT4, GPR173, CRYGC, NEUROG2, APC2, SDK2, ARK2C, MAGED4B, GAP43,
LRRN1, TKTL1, CRYGFP, KIF1A, SYT2, PCDH8, MAP2, WNT7B, ATP1A3, RFX4, HOXC10, CRYGEP, KIF5A, NCAM1, SLC7A3, CRYGD, POU3F3, NUDT10, SLITRK1, CCDC140, SCUBE2, MGAT5B, SOX1, GAD2, FBLL1,
NACAD, PIANP, HOXB1, BEX1, MEX3A, DLL3, PLP1, SBK1, ASTN1, ARHGAP33, ZIC1, CTNND2, MYT1, PPP1R17, FIMP1, ELAVL4, SALL2, GRIA2, MLLT11, NES, RAB6B, EFNB3, POU3F2, NHLH2, CERS1,
ZNF423, RND2, C6orf118, POU4F1, GPM6B, RGMA, CENPVL1, RP11-141O19.1, FAM131B, RGS8, BRSK1, STOX2, SALL1, LHX5, SOX2, MAGED4, DISP3, IRX3, SYT11, FAM219A, DBX2, RIMS3, LRRC55, TFAP2B, DNER,
CCDC160, KCNC1, TMEM185AP1, ZDHHC22, FEZ1, PNMA8A, GDI1, TUBB3, HDAC6, LLGL1, DRD2, CADM4, XKR7, PRR36, SHISA7, TAFA5, TLCD3B, RAB3C, PAK3, AFF2, MEIS3, KLHDC8A, CACNG4, BRSK2, RP11-546B8.6,
ANOS1, ENO2, MSANTD3-TMEFF1, PJA1, CNIH2, NUDT11, OTP, EPHB1, ASIC4, NLGN3, CSPG5, SRRM4, CTSLP4, EFS, EPHA3, KRTAP21-1, WASF3, LL0XNC01-240C2.1, LINGO1, DLG4, GAL3ST3, MAPK8IP2, NREP, TUBB4A, HS6ST1,
RP3-403A15.5, FZD10, NAP1L3, GAREM2, MAGED1, SMOC1, PTPRS, PPFIA4, NEFL, VSTM2L, NNAT, RTL5, ZMYM3, DBX1, SLC1A2, PRSS3P2, TTBK1, CDH4, HRH3, MRPL9P1, FGD1, ARNT2, ADD2, KIF3C, OR7E101P,
ECEL1, ROBO2, C14orf132, CDH20, RPL10, SV2A, DMRTC1B, PAX2, NYAP1, C1QL4, FAM171A2, B4GALNT4, CELSR3, CASKIN1, KLHL1, NLGN2, CPXM1, MTCL3, CARMIL3, DNAJB5, ADCYAP1R1, OR4A11P, MAGED2, KIF21B, INSM1,
ANKRD6, L1CAM, CDKN1C, CSRNP3, TUBB, ANKRD13B, ABAT, GREB1, TMEFF1, AC104131.1, ZBTB12, PABPC1L2B, PCDHGB6, CLCN4, IRX5, SORCS3, SLC35F1, ADGRB2, SNAP25, CASTOR3P, BOC, KRTAP10-7, AC009336.19, GRM2, CDK5R1

Transcription factor: SCRT1 (scratch family transcriptional repressor 1)
